Organism: Caenorhabditis elegans
Source: WormBase phenotype annotations

Genes whose perturbation gives this phenotype (1):
- him-4 (EGF-like domain-containing protein;Ig-like domain-containing protein): (allele) WBPaper00038412

Phenotype: multipolar mitotic spindle
Cells exhibit mitotic spindles with more than two poles.
Identifier: WBPhenotype:0002162
Parent terms: is a germ cell mitosis variant; is a mitosis variant
